DNA-1,N6-ethenoadenine N-glycosylase activity
Candida parapsilosis CDC317, Gene Ontology annotations

Catalysis of the reaction: DNA with 1-N6-ethenoadenine + H2O = DNA with abasic site + 1-N6-ethenoadenine. This reaction is the removal of 1,N6-ethenoadenine by cleaving the N-C1' glycosidic bond between the target damaged DNA base and the deoxyribose sugar.

Identifier: GO:0052820
Synonyms: 1,N(6)-ethenoadenine N-glycosylase activity; 1,N6-ethenoadenine glycosylase activity
Parent terms: is a alkylbase DNA N-glycosylase activity
Aspect: molecular function
Evidence codes: IEA electronic annotation

Genes annotated directly (1):
- CPAR2_406980 (DNA-3-methyladenine glycosylase II): enables, IEA
